Telmisartan BOSS
Homo sapiens, Enrichr library DSigDB

Set type: genes related to a drug: targets, kinase assay hits, perturbation signatures and literature links
Resource: http://tanlab.ucdenver.edu/DSigDB/DSigDBv1.0/

Genes (63):
- VCAM1 (vascular cell adhesion molecule 1)
- IL6 (interleukin 6)
- ALB (albumin)
- ACE (angiotensin I converting enzyme)
- NFE2L2 (NFE2 like bZIP transcription factor 2)
- GP6 (glycoprotein VI platelet)
- PNPLA3 (patatin like domain 3, 1-acylglycerol-3-phosphate O-acyltransferase)
- MMP9 (matrix metallopeptidase 9)
- SLC2A4 (solute carrier family 2 member 4)
- PHETA1 (PH domain containing endocytic trafficking adaptor 1)
- USP1 (ubiquitin specific peptidase 1)
- NR3C2 (nuclear receptor subfamily 3 group C member 2)
- EDN1 (endothelin 1)
- AGT (angiotensinogen)
- TNF (tumor necrosis factor)
- ADIPOR1 (adiponectin receptor 1)
- INS (insulin)
- NFKB2 (nuclear factor kappa B subunit 2)
- LEP (leptin)
- MPO (myeloperoxidase)
- SLC6A3 (solute carrier family 6 member 3)
- DECR1 (2,4-dienoyl-CoA reductase 1)
- CBL (Cbl proto-oncogene)
- ICAM1 (intercellular adhesion molecule 1)
- ISYNA1 (inositol-3-phosphate synthase 1)
- NCF1 (neutrophil cytosolic factor 1)
- PPARG (peroxisome proliferator activated receptor gamma)
- NPHS1 (NPHS1 adhesion molecule, nephrin)
- IL10 (interleukin 10)
- MAPK3 (mitogen-activated protein kinase 3)
- SERPINB2 (serpin family B member 2)
- CXXC1 (CXXC finger protein 1)
- BBS9 (Bardet-Biedl syndrome 9)
- MMP2 (matrix metallopeptidase 2)
- IGKV6D-21 (immunoglobulin kappa variable 6D-21 (non-functional))
- DIANPH
- CYP2C8 (cytochrome P450 family 2 subfamily C member 8)
- ETV6 (ETS variant transcription factor 6)
- CASP3 (caspase 3)
- CDT1 (chromatin licensing and DNA replication factor 1)
- CCN2 (cellular communication network factor 2)
- ROCK1 (Rho associated coiled-coil containing protein kinase 1)
- LDHA (lactate dehydrogenase A)
- ACKR5 (atypical chemokine receptor 5)
- GYPE (glycophorin E (MNS blood group))
- IL27 (interleukin 27)
- CDH2 (cadherin 2)
- ABCA1 (ATP binding cassette subfamily A member 1)
- GPX1 (glutathione peroxidase 1)
- SLC7A1 (solute carrier family 7 member 1)
- SLC12A5 (solute carrier family 12 member 5)
- BEST1 (bestrophin 1)
- HSD17B4 (hydroxysteroid 17-beta dehydrogenase 4)
- NPSR1 (neuropeptide S receptor 1)
- HSD17B10 (hydroxysteroid 17-beta dehydrogenase 10)
- ACE2 (angiotensin converting enzyme 2)
- AGTR1 (angiotensin II receptor type 1)
- EHMT2 (euchromatic histone lysine methyltransferase 2)
- CYBB (cytochrome b-245 beta chain)
- BCL2 (BCL2 apoptosis regulator)
- SHBG (sex hormone binding globulin)
- AURKB (aurora kinase B)
- NFKBIL1 (NFKB inhibitor like 1)
